Organism: Homo sapiens
Source: Enrichr library Cancer Cell Line Encyclopedia
Set type: genes highly expressed in a cancer cell line relative to other lines
Resource: https://portals.broadinstitute.org/ccle/home

Genes (71):
SLC25A21, HOXA2, NLRP5, UGT1A8, CCL2, ZIM2, ST6GAL2, TNFRSF9, LOC100505659, LOC727944, TAC4, TMEM132D, CHRNA9, SNORD8, DNM3OS, NUDT10, PAX9, KLF17, DNM1P46, KPNA2, TBX5, ANKRD24, ANKS1B, MAGEA11, GALNT9,
SLC30A7, IQCN, DPPA4, DGKI, LOC100130155, ESX1, FMR1NB, BEGAIN, OR4D1, LOC100128840, PRDM12, ZNF474, PDHA2, ZFP42, EZHIP, KCNJ14, DIRAS3, CCDC185, LOC100506553, KSR1, CFAP100, RNF20, MAGEB1, MAGEC1, LRRC17,
PCDHB17P, CYP2W1, DSPP, LOC255480, LINC00482, FOXR2, SLC16A11, MYLK2, KCNJ15, INSRR, SSC5D, TCEAL2, HAPLN1, COX7B2, FBXL21P, LOC221122, HUS1B, LINC00226, GLIS1, PCAT19, BASP1-AS1

Gene set: DAOY CENTRAL NERVOUS SYSTEM
